Organism: Mus musculus
Source: CellMarker 2.0
Tissue: Sciatic nerve
Condition: normal

Marker genes (4):
- Des (desmin): experiment (PMID 32994417, 33263277)
- Myl9 (myosin, light polypeptide 9, regulatory): experiment (PMID 33263277)
- Acta2 (actin alpha 2, smooth muscle, aorta): experiment (PMID 33263277)
- Mylk (myosin, light polypeptide kinase): experiment (PMID 33263277)

Cell type: Vasculature associated smooth muscle cell, Sciatic nerve
Cell Ontology: CL:0002590
Papers: Satellite glial cells promote regenerative growth in sensory neurons. Nature communications 2020 (PMID 32994417) | Analysis of the immune response to sciatic nerve injury identifies efferocytosis as a key mechanism of nerve debridement. eLife 2020 (PMID 33263277)
